Organism: Candida tropicalis MYA-3404
Source: Gene Ontology annotations
Aspect: molecular function
Evidence codes: IEA electronic annotation

Genes annotated directly (2):
- ABZ1 (4-amino-4-deoxychorismate synthase): enables, IEA
- TRP2 (anthranilate synthase): enables, IEA

Further genes annotated to more specific terms (1):
ICL1

GO term: oxo-acid-lyase activity
Catalysis of the cleavage of a C-C bond by other means than by hydrolysis or oxidation, of a 3-hydroxy acid.
Identifier: GO:0016833
Synonyms: oxo-acid lyase activity; oxoacid lyase activity
Parent terms: is a carbon-carbon lyase activity
Child terms with annotated genes: anthranilate synthase activity (1); isocitrate lyase activity (1)
